Set: ARC syndrome
Species: Homo sapiens
Database: Enrichr library Jensen DISEASES
Set type: genes associated with a disease
Resource: http://diseases.jensenlab.org/

Genes (12):
- IFT81 (intraflagellar transport 81)
- GFI1B (growth factor independent 1B transcriptional repressor)
- ATP8B1 (ATPase phospholipid transporting 8B1)
- VPS39 (VPS39 subunit of HOPS complex)
- NBEAL2 (neurobeachin like 2)
- RAB7A (RAB7A, member RAS oncogene family)
- TGFBRAP1 (transforming growth factor beta receptor associated protein 1)
- VPS33A (VPS33A core subunit of CORVET and HOPS complexes)
- VPS33B (VPS33B late endosome and lysosome associated)
- ONECUT1 (one cut homeobox 1)
- VPS18 (VPS18 core subunit of CORVET and HOPS complexes)
- VPS16 (VPS16 core subunit of CORVET and HOPS complexes)
